Organism: Mus musculus
Source: Enrichr library MGI Mammalian Phenotype 2017
Set type: genes associated with a phenotype

Genes (12):
Nos1, Slc12a1, Slc9a3, Slc4a4, Cldn16, Cldn4, Slc2a9, Slc13a1, Slc22a5, Slc6a18, Slc4a9, Cldn2

Gene list: MP:0010107 abnormal renal reabsorbtion
